GO term: beta3-adrenergic receptor activity
Species: Sus scrofa
Database: Gene Ontology annotations
Description: Combining with epinephrine or norepinephrine to initiate a change in cell activity via activation of a G protein, with pharmacological characteristics of beta3-adrenergic receptors.
Identifier: GO:0015052
Synonyms: beta3 adrenoceptor
Parent terms: is a beta-adrenergic receptor activity
Aspect: molecular function
Evidence codes: IBA biological aspect of ancestor; IEA electronic annotation

Genes annotated directly (1):
- ADRB3 (adrenoceptor beta 3): enables, IBA; IEA
